NID2 (Homo sapiens): relations recorded in MSigDB transcription factor motif sets

NID2 has its expression controlled by CDX2; FOXF2; HMGA1; LEF1; PAX4; PCBP1; REPIN1.